Organism: Sus scrofa
Source: Gene Ontology annotations
Aspect: biological process
Evidence codes: IBA biological aspect of ancestor; IEA electronic annotation

Genes annotated directly: involved in, IEA; IBA (5):
- TEKT5 (tektin 5)
- TEKT3 (tektin 3)
- TEKT4 (tektin 4)
- TEKT1 (tektin 1)
- TEKT2 (tektin 2)

Genes annotated directly: involved in, IBA (7):
- RSPH9 (radial spoke head component 9)
- DNAH11 (dynein axonemal heavy chain 11)
- DNAH17 (dynein axonemal heavy chain 17)
- DNAH12 (dynein axonemal heavy chain 12)
- DNAI3 (dynein axonemal intermediate chain 3)
- DNAH6 (dynein axonemal heavy chain 6)
- DNAH9 (dynein axonemal heavy chain 9)

Genes annotated directly: involved in, IEA (5):
- CFAP46 (cilia and flagella associated protein 46)
- CFAP54 (cilia and flagella associated protein 54)
- DRC4 (dynein regulatory complex subunit 4)
- RSPH4A (radial spoke head component 4A)
- RSPH6A (radial spoke head 6 homolog A)

Further genes annotated to more specific terms (104):
EFHC2, CIMIP2C, CCDC146, CATSPERZ, CFAP77, CFAP44, PACRG, TSSK4, CEP78, ENKUR, SORD, CFAP95, SPMIP10, ZMYND12, TPGS1, CFAP58, CEP131, CFAP206, CATSPER4, TTC21A, BBOF1, HOATZ, CATSPER1, MEIG1, TTLL8,
DRC7, SPMIP6, RIBC1, CFAP20, DNAAF11, TEKTL1, CIMIP2A, CFAP161, TMEM217, CCDC181, SLC22A16, DRC5, RIBC2, SPEF2, TTLL3, TTLL1, CFAP45, ROPN1L, TTLL5, ATP1A4, AKAP4, CFAP52, DDX4, DNALI1, DNAAF6,
EFCAB9, DRC9, ING2, LRRC23, FAM170A, SPAG8, LDHC, CATSPERD, F1SMB6, ROPN1, CFAP90, SPMIP9, CFAP61, SLC9B2, IQUB, QRICH2, DNAH3, IFT81, TNP1, CFAP210, EFHB, TSSK6, PIERCE2, CFAP65, CABS1,
CFAP276, CIMAP1A, TXNDC2, SPACA9, RLN2, TEKTIP1, CFAP43, CFAP107, VDAC3, GK2, CFAP97D1, CFAP157, DZIP1, ARMC12, TMEM232, CFAP141, TBC1D21, ATP2B4, SPMIP8, NME7, LRRC46, CATSPER2, NME8, PFN4, DNAAF5,
CATSPER3, MNS1, DNAH1, CATSPERE

GO term: cilium movement involved in cell motility
Movement of cilia mediated by motor proteins that contributes to the movement of a cell.
Identifier: GO:0060294
Parent terms: is a cilium movement; part of cilium-dependent cell motility
Child terms with annotated genes: flagellated sperm motility (113)
